Relations of Homo sapiens FILIP1 in curated interaction databases, through Pathway Commons

FILIP1 interacts with APP (BioGRID) [PMID 21244100, 21832049]; CAMKK2 (BioGRID) [PMID 33961781]; CDC42 (IntAct) [PMID 21311754]; DAPK3 (BioGRID) [PMID 33961781]; FLNA (BioGRID) [PMID 12055638]; HSF1 (BioGRID) [PMID 21784850]; MAPRE3 (BioGRID) [PMID 34079125]; MIB1 (BioGRID) [PMID 33961781]; MOB4 (BioGRID) [PMID 33961781]; MYL4 (BioGRID) [PMID 33961781]; NEK7 (BioGRID) [PMID 33961781]; NPM1 (IntAct/BioGRID) [PMID 30021884]; PCM1 (BioGRID) [PMID 33961781]; PDCD10 (BioGRID) [PMID 33961781]; PIBF1 (BioGRID) [PMID 33961781]; PPP1CA (IntAct) [PMID 25593058]; PRKAR1B (BioGRID) [PMID 33961781]; RAD23A (BioGRID) [PMID 21784850]; RAD51D (IntAct/BioGRID) [PMID 30021884]; RARA (BioGRID) [PMID 30021884]; RET (BioGRID) [PMID 33961781]; SLFN11 (BioGRID) [PMID 33536335]; STK26 (BioGRID) [PMID 33961781]; STRIP1 (BioGRID) [PMID 33961781]; STRIP2 (BioGRID) [PMID 33961781].
FILIP1 interacts with STRN (BioGRID) [PMID 33961781]; STRN3 (BioGRID) [PMID 33961781]; STRN4 (BioGRID) [PMID 33961781]; TBK1 (BioGRID) [PMID 33961781]; ZRANB1 (BioGRID) [PMID 35944360].
FILIP1 is in a complex with FLNA (CORUM) [PMID 23087206]; RHOD (CORUM) [PMID 23087206].